GDNF receptor alpha-3 (GFRA3)
Therapeutic Target Database, clinical trial target

Gene: GFRA3
Synonyms: UNQ339/PRO538/PRO3664; GFR-alpha-3; GDNFR-alpha-3; GDNF family receptor alpha-3
Function: Mediates the artemin-induced autophosphorylation and activation of the RET receptor tyrosine kinase. Receptor for the glial cell line-derived neurotrophic factor, ARTN (artemin).

Drugs by highest clinical status
Phase 2: Neublastin (modulator)
